# HHEX (hematopoietically expressed homeobox)

Organism: Homo sapiens
Source: ChEA3, ReMap ChIP-seq library
Content: genes near the strongest ChIP-seq peaks of the factor, merged over experiments

Putative targets (1450):
ABALON, BCL2L1, APOC3, APOA4, APOA1-AS, FGA, APOA1, CAPZA2, PCK1, CCL20, APOB, RNU6-287P, LINC00671, RNA5SP140, AGT, SNTB1, DDI2, G6PC1, RNU7-179P, A2M, PTP4A1, CCN2, LINC01173, RNU1-70P, CLIC1,
MSH5, MSH5-SAPCD1, NCOA4, ROCK2, TF, IL1R1, DEPP1, TPX2, FGB, PSD4, DDAH2, SLC38A3, NR0B2, ZNF22, ZNF22-AS1, IGSF23, STOM, SERPINE1, ARID1A, UPP2-IT1, WNK4, FGG, FETUB, SLC2A2, SERPINF2,
SERPINF1, AJUBA, GNAT1, PLXNB1, VPS25, TLE3, CPT1A, APOE, APOC1, ELK4, MTERF4, CCL16, LY6G6C, HS1BP3-IT1, TMA7, RNU6-450P, CCDC51, WDPCP, GPT2, EFNA1, RNU7-195P, COG3, FGL1, HNRNPA3, ITIH2,
MIR4444-1, MIR21, LINC01792, HECTD1, NEAT1, PROZ, MPIG6B, TGM1, LINC00824, GDF15, SLC25A33, MIR5197, HK2, DHX8, MIR3189, MIR3692, CXADR, TINF2, HERPUD1, CCNL1, MPC1, EGLN3-AS1, LY6G6D, GALT, SIGMAR1,
AGAP1-IT1, MIR5093, RNU6-971P, UGP2, BCAS1, LINC00570, TFEC, CCL14, LY6G6E, RABGGTA, RARA-AS1, RN7SL163P, LAMB1, PLD1, RN7SL764P, MSMB, HMGN4, NTRAS, ATRIP, RNU4-60P, CTCFL, SPRY1, LINC00311, PLIN2, MIR4756,
AHSG, MIR629, LINC00184, IL11RA, AMDHD1, RETSAT, CCDC38, NEK2, DUSP6, ELMOD3, TBC1D4, HNF4A-AS1, LINC01714, SNORA11F, ARID3C, TIE1, AMBP, TOMM40, NEDD8, GMPR2, NEDD8-MDP1, RHBDF2, CCR7, SLC13A5, RRBP1,
RNU7-14P, TTC31, RCN1, CCDC142, SLC50A1, BHLHE40-AS1, SERPINA3, BHLHE40, ADGRG6, NEURL2, RNU1-7P, ELOVL5, CTSA, IRF2BP2, LRP1-AS, PCM1, LY6G6F, SPATA25, GPATCH3, RAMP2-AS1, LINC00242, PRCD, CDC42EP1, SLC45A3, DCTN3,
LINC01067, SGCE, FABP1, CCDC148-AS1, PGAP3, NUDC, SRI, PEG10, BANF2, CYP7A1, LINC00880, BPIFB2, AHCY, CPVL, NRSN2-AS1, NRSN2, SH3D19, DHRS3, LGR5, RNU7-94P, RNU6-678P, H2BC4, DEAF1, H2AC6, NR1D1,
LINC01124, RNU7-156P, MBL2, NUDT13, ZMYND8, SP5, ABHD16A, ZNF503, CASC19, PSMB7, TSPAN8, HLF, MDP1, RNA5SP146, ZNF503-AS2, PLRG1, MIR3646, TTR, SERPIND1, LINC01101, GPX2, AXIN2, MRPL53, LONP2, TM4SF1,
LRAT, TM4SF1-AS1, TMEM9, SUN5, RNA5SP397, VTN, SMPDL3A, RNU6-850P, RNASE8, TRIB3, DPM3, CHDH, ATP5MC3, RBM42, ZSWIM1, CDS2, TCAF1, IL17RB, PCNA, LINC01883, LINC02538, RN7SKP224, TECR, LINC01280, ERBB2,
NINJ2, RNA5SP429, NTAN1, HRG, CDK12, SERPINA2, MIDN, C1orf210, KIF12, LINC02487, IFIT1B, CHMP4A, CARD10, LINC01814, RAMP2, GRAMD1A, DUSP1, RNA5SP48, LINC00574, MIR1208, LINC02332, IGFBP1, RN7SL63P, TPH2, CP,
RN7SL113P, LINC02455, MIR3128, TUBB1, ABCA4, CCNL2, KIF3B, RNU6-360P, SMLR1, PTTG2, TEFM, ADAP2, ISM1-AS1, LRRC45, SPINK1, MIR4646, BMF, KCNH6, SEBOX, SERPINA11, SPINT2, AGMAT, FUT5, SLC43A3, SYNJ2,
SLC25A19, RN7SL447P, MTUS1, SLC16A5, GAL3ST2, LRRC25, ECHDC3, ZCCHC8, SHANK2-AS2, SYNJ2-IT1, TMEM212, APOC4, APOC4-APOC2, COA3, SARM1, IHH, MOGS, F10-AS1, CENPX, MED1, CNTD1, RN7SL657P, FURIN, STAT6, ECE1,
MIR3131, GNAI2, HEXIM1, HEXIM2, MIR4651, RAPGEF1, PIWIL2, LINC01270, SLC25A30, COG1, SCN1A, KAAG1, MISP, MRPL20, TOPBP1, BCL2L2-PABPN1, ABCC11, PPP1R14A, RNASE4, ANG, CTSZ, NUPR1, PABPN1, SLC25A30-AS1, SLA,
GLRX2, HES1, LGR4, EPHA10, BORCS7, BORCS7-ASMT, SNORA74C-1, TCP10L, SPATS2L, HAUS4, RBCK1, OR2K2, RN7SL328P, UBR5, PPTC7, MIR4707, DCDC2, MIR5787, LRP1, H1-6, P4HA1, RN7SL380P, CD4, NT5DC3, CDC73,
TGOLN2, PLTP, LINC01625, AGPAT2, CAPN9, RIN2, CIRBP, BDH1, AGO2, LINC01485, ACP1, LINC02058, UGT1A1, ATP5F1D, SLC7A6, HAL, RNF157, SLC22A31, TCP10L3, MIR378H, SPOCK2, ERICD, RNA5SP341, RN7SKP259, DCAF11,
CMIP, RANBP3, H4C3, ETV2, FAM169A, ARHGAP40, WBP1, FLNB-AS1, LHFPL2, MIR4723, TMEM72-AS1, LINC02015, LRIG1, TFF1, CDH1, SCN1B, TMEM230, DSP, NRL, TLCD4-RWDD3, LINC01605, DHCR24, LINC02130, LPIN2, LINC00525,
SOX12, TANK, ZNF683, HNMT, SERPINA5, HS6ST1, CIAO2A, RASSF4, SNX1, IRF2, RNU6-1262P, TMIGD1, PLEKHM3, PCK2, LINC02097, TMEM80, SERPINA4, CPSF4L, CLDN7, CTDNEP1, ELP5, TLCD4, TP53INP1, SH3YL1, XXYLT1-AS2,
RNU6-270P, H2BC3, H2AC4, H3C3, PPP1R3E, LINC00222, GABARAP, MEP1A, TACO1, PIM1, SAPCD1, APOA5, LINC02413, HAUS5, SNORA59A, CSF3R, MRPS15, MIR6506, INO80B-WBP1, INO80B, XBP1, RN7SL36P, DAPK2, MNX1, MNX1-AS2,
MNX1-AS1, SRCIN1, RN7SL363P, H1-2, ERG28, APOC2, SLC7A7, MRPL52, MMP14, EPS8L2, RN7SKP237, ACSL1, LAG3, CLDN1, CLDN16, H3C2, MGST2, CCDC68, TBC1D14, TSSK4, SPIRE2, RN7SL394P, RNU6-1250P, FABP7, CYP17A1,
CUL4A, PIK3R1, SLC17A2, RNU6-288P, MIR3945, CLEC4F, PCID2, FAM222A, STX18-IT1, RNU6ATAC8P, LINC02093, LIN28A, SORBS3, GPRC5C, CBARP, ID2, RPP25L, COX6B1, AURKAIP1, MIR4491, RPL37A, SLC38A4, MIR639, VMA12, RNASE7,
YAP1, MIR600, POLDIP2, ATF2, RPF1, FANCE, LINC02541, DNAJB1, SIAH1, GPC6, C9orf152, AS3MT, EPAS1, PLSCR5, SHANK2-AS1, SERPINA1, DCAF7, GJD3, ZKSCAN4, RNU6-1305P, BLOC1S4, FANCA, TM9SF1, IPO4, KCTD6,
LACTB, MHENCR, COQ5, MIR933, TIMP3, GMEB2, CDC42EP4, ZSCAN9, TMEM123, TBX3, VMO1, TM4SF5, CCL15-CCL14, TRAC, B4GALT1-AS1, ABT1, BMF-AS1, ADIG, PHF23, SNAP25, LINC01191, ALG9-IT1, GNG5, GUCD1, SNRPD3,
AADACL4, ANKRD65, B4GALT1, HEATR5A, AGAP1, WDCP, RNU6-370P, FKBP1B, HOMEZ, KPNB1, B3GNT6, MIR1275, TFB1M, MIR8082, ATP9A, CYP17A1-AS1, RNA5SP84, ELL2, ZNF367, MFF, RPS12, SNORD101, SNORD100, SNORA33, CCL15,
RNF10, ASPSCR1, RNU6-10P, RNF114, MIR3150BHG, FST, RNU6-391P, WBP2, IGFBP2, RNU1-133P, TCIM, SALL4, LINC01844, TECTB, POR, MIR3150B, DUSP3, CFAP97D1, RNU6-1285P, STAT1, GLTPD2, RNA5SP221, HPN, ARHGEF40, CCDC190,
MIR4728, MGAT4A, C1QTNF8, CCL27, BCL2L2, NANOGP8, CDH15, PGPEP1, HCG11, SLC13A3, ASB2, F10, SAPCD1-AS1, ADAT2, ANGPTL4, LINC01900, SKP2, PYY, NAGS, LMBRD2, MYH4, PEX3, AK4, UBALD2, NDRG2,
MYO9A, SENP8, RNU6-990P, ID2-AS1, PCMTD2, FES, TENT4B, SPATA2, TTLL5, PTGIS, TMEM78, RNGTT, COX4I2, RAB3B, TMEM278, DAPK1-IT1, RTN4RL2, MCF2L-AS1, KLF9, LINC02138, LBX2-AS1, ZCCHC10, SAP25, ARSB, TRAJ1,
MIR4999, TRIM47, DIPK1B, GSN-AS1, MRFAP1L1, H1-4, TTLL2, H4C2, SERINC2, STMN3, MIR600HG, MLF2, RTEL1, RN7SKP57, FRMD8, MIR3945HG, RN7SL215P, RAB11B, RNU6-98P, ZNF778, LBX2, FAM149B1, MIEN1, AP1S1, RNU6-406P,
UNC13D, RN7SL581P, AWAT1, RNA5SP507, MIR548D2, ZMIZ1-AS1, ZMIZ1, CETP, WWOX, TRAJ2, FIGLA, ZNRF3, LINC01770, JAML, RAC3, CFAP298, PKD1L3, DHODH, MIR3174, MIR3137, RN7SKP256, USP3, MIR22HG, ME3, VWA1,
IGFN1, PTK2B, RAB11B-AS1, HFE, AQP7, ATP5F1E, DCTPP1, SNORA80C, ZNF771, ALOX15B, TRIM35, SERPINA9, CAPN5, PTGDR2, ZP1, C9, WWC2-AS2, WWC2, CRB2, MIR1181, TYK2, PDE4A, ARID3A, TCP11L2, AGFG2,
CPNE8, SPRED2, DLGAP1-AS2, ATP5MC1, UCK1, MIR2117, UBE2Z, NKD1, TFF2, CRYBG2, TRAJ3, H2BC5, RTEL1-TNFRSF6B, CFAP65, RARA, MIR2117HG, NRG2, SHLD1, ECD, IFIT1, GCNT1, RN7SL290P, TRAV39, TRAV40, TRAV41,
HSPA4, LINC01344, WDR81, DAGLB, MIR4708, DTD2, KDELR2, MEGF9, SSTR5, ZBTB40, EGOT, ANKRD40, SSTR5-AS1, PTMS, LINC01291, CNOT8, TCAIM, TMEM245, ST20-MTHFS, ST20, MTHFS, ST20-AS1, ZNF335, GGT1, RNU7-144P,
LINC02412, AGFG1, ATP13A3-DT, PCIF1, ASB1, LINC01766, SCAT1, RN7SKP178, SRP14, SRP14-DT, SLC35D2, RNU6-192P, TRAJ4, DAB2, DVL2, DIDO1, GID8, SLC17A9, CFAP298-TCP10L, LINC00474, MIR580, CIRBP-AS1, RNA5SP278, PAQR9-AS1, DNAH17,
DPF1, PKD1L1-AS1, ZNF710, RTKN, CRCP, RNA5SP448, ZC3H6, MIR612, CYP8B1, RPL10A, AMBRA1, MIR549A, VPS54, PVR, IL4R, SGF29, RNU4-63P, KDF1, PART1, ADD3, ERBB3, RPS26, GPN2, TMPRSS3, RNU6-247P,
NTN4, ABHD12B, RN7SKP245, NOL4L-DT, LINC00844, RNASE13, GREB1, GIPC1, LINC02410, CKAP4, FBXW2, NKAPL, MALSU1, FAXDC2, ZKSCAN2, NLGN2, SPEM1, SPEM2, TMEM102, FGF11, CHRNB1, TP53RK, PDLIM2, TMEM256, ARMH1,
TMEM256-PLSCR3, RNU6-1079P, SULT1B1, LINC01517, TMEM53, ASXL1, LRP10, CCDC86, SYT7, WIPI1, RN7SL513P, RNU4ATAC15P, UPK1A, SLC22A25, RNU6-502P, TRAJ5, SLC25A45, CDC37, RNU6-1329P, MMP9, CENPU, ANKRD39, ANKRD23, C2orf72, MANEAL,
C14orf93, ALB, AFP, GRB7, KREMEN1, CEBPG, PERP, UGDH, UGDH-AS1, EGFR, DLX1, PLCD3, RNU7-124P, CXCL17, ASMER1, SLC7A13, RN7SL850P, TREX1, S100P, ATF7IP2, ITIH5, IL27, P2RY4, KANK1, MARF1,
NDE1, MIR484, LINC01271, MIR7111, GOT1, PLSCR5-AS1, DNAJC2, TMEM37, ZNRF4, DNASE1L3, RNU6-991P, SLC1A7, AOC3, UGT1A3, PSMB6, TOMM7, ZPR1, DNAJC12, FAM47E-STBD1, MIR126, PLCB1-IT1, H4C1, MIR548H2, PRM1, PRM2,
PRM3, TNP2, MIR4653, ACBD4, CCDC197, PCGF1, BRCA1, TRAJ6, MIR22, DENND4A, NR1H4, ZHX2, LSM4, MED9, PSMC2, CHN2, PAQR9, NBR1, ZBTB38, MSL1, LMCD1, PEX39, RPL7L1, SIAH2-AS1, ZIC5,
LYZL6, ABCA1, IFT81, MIR1278, LINC01913, RPS7, COLEC11, ISM1, EBNA1BP2, P2RX7, MIR6738, H1-0, MIR320C1, SIK3, H3C1, U2SURP, SFXN5, ETS2, LINC01132, PNMT, LINC00304, ERMARD, RN7SL69P, DYNLT2, MIF4GD,
PDHB, LY6G5C, GPANK1, C6orf47, C6orf47-AS1, CSNK2B, LY6G5B, FLNB, SEPTIN1, TRAJ7, CYFIP2, NOB1, NQO1, WWP2, PPP2R1B, CPT2, PSMA5, SORT1, LGALS2, LINC01754, NIN, RNU6-1282P, RNA5SP277, DEPTOR, CTSB,
LINC00837, SOWAHC, SLC25A25-AS1, SOCS2, LINC02481, SIAH2, EZH1, KLHDC2, RNU6-919P, VTRNA2-1, RNU6-497P, CLPTM1, MROH2A, FOXP4-AS1, FOXP4, SEPTIN10, WDFY1, MRPL44, TMEM125, FUT3, TMEM101, TRIM8, ZCCHC3, HS3ST3B1, CNNM3,
MPL, ADGRF1, FAM174C, BPIFB6, LINC01303, ELMO1-AS1, LRRC8A, ERGIC1, MIR652, MIR3978, SOX9, OSCP1, NSMCE1, RTP2, SST, SNRPB2, DRG2, RPL27, NDUFAF1, SNHG17, CGGBP1, RBM28, MRPS34, MIS18BP1, COX16,
KAT2B, GTF3C3, DCP1A, ZNF501, H4C16, INTS4, RGS5, SDR39U1, PIP4P1, EME1, KDM8, ZBTB10, TMEM79, HNF1A, MRPL27, NFX1, SNAP23, NDUFAF5, RPL13A, RNF220, TSLIG2, SUPT7L, TMEM70, VPS13B, ZNF165,
METTL25, BARHL1, FASTKD1, ZNF622, EMC4, ESF1, COQ4, ARHGAP24, RPL37, SNORD118, SPHK2, MIR4437, STX16, RPL13, DCTN6, NDUFA12, EME2, RANBP2, SNRPB, VWC2L, RIF1, COMMD1, APOF, SLC28A1, HSPE1,
MCMBP, C2CD5, COPS2, HEXA-AS1, UTP3, LAPTM4A, GSTCD, C11orf65, GALK2, USP40, F11R, VPS52, TRIP4, ZNF561, RPPH1, INTS5, PTRHD1, API5, TOB2, MRPL16, ZNF764, ANKS4B, ZNF337, PNN, NUP153,
TRIB1, ZNF106, IFTAP, ERCC6L2, FAM186A, CHMP4B, REM2, UBR2, SEC23IP, COG8, GLRA1, RBM39, FRA10AC1, VNN3P, RPS18, ZMPSTE24, OGT, RPL7A, OGFOD2, DDX18, ZNF341-AS1, MTF2, ABCA15P, OXA1L, TBL1X,
PCLAF, ASGR1, TARS2, SMG5, ALKBH3, C8A, HEMK2, CYB5R4, SRARP, CCT4, LARS1, C3orf38, ENY2, DCPH1, MOGAT3, RPIA, PCBP2, ZNF318, UBE2Q1, OSBPL10, TXNIP, RPS15A, SLC33A1, CFAP20, ADH4,
BLOC1S5, GTF2H4, CSTF1, PPIL1, NIT2, ZNF561-AS1, RNU7-27P, SEPTIN12, SKIC8, ELOC, LINC01022, MED22, USPL1, SMG7, TFF3, HAPSTR1, PEF1, SLC5A10, RPL18, AURKA, SF3B5, EIF3J-DT, NLRC4, NUDCD1, HTR5A,
BLOC1S5-TXNDC5, RTTN, SEPTIN8, RNU12, STAT3, DUSP19, STX16-NPEPL1, RMND1, VARS2, LENG1, MDC1, TMCO6, DCAF10, PARP2, MDH1, SMG7-AS1, MFN2, TRUB2, LINC02418, NIP7, PRB2, SMIM13, THUMPD1, PNLIPRP1, SPCS1,
MIR376A1, HMGB1, C4BPB, PLEKHG6, INTS9, GTF3C5, CCNP, UBB, MIR422A, CHGB, SMIM22, RPS8, C2CD2L, SNORD55, PEX12, SMARCD2, CENPO, HMGA2, TRMO, ARSF, MIR300, NFKBIA, EIF3J, CCDC59, GK,
MIR375, STK10, HSPE1-MOB4, ERCC6L2-AS1, ADAT3, ZSCAN16-AS1, MAPK8IP2, SLC4A1AP, HEXA, GNG4, PSMB2, HMBOX1, POLR1HASP, ZNF362, SCRT1, KDM3A, MAZ, GORASP2, HSD17B4, FGFR4, MIR3142HG, KYAT1, C2orf76, POLDIP3, TRIM44,
AP2B1, DNAJA3, SEC23A-AS1, LINC02489, AGBL5-AS1, TUT1, SCAMP4, MIR7-3HG, WDR36, CXCL2, CDKN2AIP, XKR7, LDLR, RPL23A, SMG8, SNORD42B, DBI, MIR376B, CORO7, DGUOK-AS1, AP3S2, LCAT, SLC29A3, RFK, RNU6-739P,
TPP2, CX3CL1, LINC02186, EXOSC3, ARHGEF12, CPLX2, EXOC3L4, SNAP25-AS1, RNF213, GGNBP2, LINC02280, HPCA, SAXO2, SNORD68, C1QTNF1-AS1, LINC01820, INHBE, LINC01977, ZNRF1, AFMID, ZNF512B, EFL1, CCDC117, NPAS4, CYP51A1-AS1,
APOA2, UAP1, MIR5707, OSBPL6, TRMT1, MIR654, SF3A3, SLC6A2, TK1, RAB37, LSM14A, F2, TMEM167B, NIBAN1, SLC30A4, TAB3-AS1, MIR4729, UTP14C, LINC00598, ASGR2, TMBIM1, SDCBP2, SNORD46, IRS1, RNU6-1128P,
NFILZ, RNY4P10, DNPEP, MAF, RNA5SP60, IDH1-AS1, MIR7-3, FZD3, CELSR3, FEZF1-AS1, ZDHHC7, SNORD24, DCHS1, REPS1, SP3, MRGPRF, RBMS1, MYLK3, LINC01490, NCDN, ERRFI1, LEAP2, RNU2-51P, SH3PXD2A, CHKB,
OR9Q1, EGLN1, GTSF1L, PRKCA-AS1, BCAP31, PPP1R1A, URGCP-MRPS24, OIT3, MT2A, TGFBR2, H6PD, ZDHHC4, INSM2, PITX2, RNU6-1216P, NACC1, SNORA71D, RNU6-510P, ABCD1, PLEKHA7, AK3, MIR376C, FAM24A, MAST1, WTAP,
RNY1P5, SLC20A2, BAHCC1, MIR3193, GLT8D1, RAD18, MRPS23, SLC20A1, PHAF1, NME3, DOCK11, ADNP-AS1, HTR5A-AS1, DUSP14, PHACTR2, RN7SKP223, RASSF10, NUP133, ARFGEF2, MAP1LC3B, TOMM40L, MIR100, TRIM40, LINC02435, RAB34
